# Mesenchymal cell, Ovary, Ovarian Cancer

Organism: Mus musculus
Source: CellMarker 2.0
Tissue: Ovary
Condition: Ovarian Cancer

Marker genes (1):
- Cdh2 (cadherin 2): review (PMID 31534498)

Cell Ontology: CL:0008019
Papers: Multi-omics profiling reveals key signaling pathways in ovarian cancer controlled by STAT4. Theranostics 2019 (PMID 31534498)
